Organism: Homo sapiens
Source: DSigDB
Evidence: ChEMBL activity

Targets (2):
- EHMT2 (euchromatic histone lysine methyltransferase 2): Potency 14125.4 nM
- MAPT (microtubule associated protein tau): Potency 12589.3 nM; Potency 14125.4 nM

Compound: DAPH 2
